PMC6436215-13073 2019 626 MOESM2 ESM.xlsx-PCM-RNASEL RNASEL
Homo sapiens, Enrichr library Rummagene kinases

Study: PMC6436215
Set type: gene sets mined from supplementary tables of open-access papers
Resource: https://rummagene.com/

Genes (191):
ARHGAP24 ARPC1B ASAH1 ATP6V0A1 ATP6V0D2 ATP6V1C1 B3GNT4 BMS1 CALR CASP4 CASP5 CCNH CCR6 CD96 CDK2 CDK5 CDS1 CENPH CHCHD3 CHCHD6 CHD9 CHN1 CHPF CHST10 CIAO1
CISH CLCN7 CNOT6 COL11A1 COL12A1 COL13A1 COL16A1 COL4A1 COL6A2 COL6A3 COL8A1 CSNK1E CTNND1 CXCL1 CXCL2 CXCL3 CXCL5 CXCL6 CYP4B1 DAPP1 DCTN6 DGKH DLST DOCK1 DPYSL2
DSC3 DUSP9 E2F2 EBI3 EEF2 EFNA1 EFNA3 EIF2S1 EIF2S3 EIF2S3B ELP5 ENTPD6 ERCC1 ESRP2 ESRRA ETS1 FAU FCER1G FER FGF2 FGF7 FGFR1 GALE GAST GCNT3
GGPS1 GNAI3 GNB4 GOPC GPC1 GPC3 GPC6 GRIA2 GRPEL2 GTF2F2 GUCY1B1 H4C1 H4C11 H4C12 H4C13 H4C14 H4C15 H4C16 H4C2 H4C3 H4C4 H4C5 H4C6 H4C8 H4C9
HMGA1 HNRNPDL HSPA9 HSPG2 IFITM2 IFITM3 IGF1R IL7R IMPDH2 ITPKB KCNS2 KIF20A KRT6A KRT6B KRT6C LAMB3 LDHA LIN28A LTV1 MED16 MED28 METAP2 MRPL2 MRPS27 MRPS31
MYL6 MYO6 NACA NDST1 NDUFS1 NEB NEDD1 NF2 NFAM1 NFKB2 NKX2-5 NLRP3 NMNAT2 NOB1 NR1H2 NRAS NSMAF NUP160 ORC3 PAK5 PBRM1 PCOLCE PDS5B PHB2 PLB1
POLL PPFIA3 PTAFR PTPN6 PTPRF PXN RAD52 RAP1B RAP1BL RASA1 RBMX REL RELN RHOC RNASEL RNGTT RPS12 RPS29 SERBP1 SH3PXD2B SLAMF7 SLIT2 SMARCA5 SQSTM1 STX4
TCF3 TIAM2 TIMM17A TLR4 TNFRSF13B TNFSF10 TPI1 TPTEP2-CSNK1E TYK2 UQCRC2 UTP6 UTS2 VAV3 WNK2 WNT5B ZC3H8
